dATP biosynthetic process
Mus musculus, Gene Ontology annotations

The chemical reactions and pathways resulting in the formation of dATP, deoxyadenosine triphosphate (2'-deoxyadenosine 5'-triphosphate).

Identifier: GO:0006175
Synonyms: dATP anabolism; dATP biosynthesis; dATP formation; dATP synthesis
Parent terms: is a purine deoxyribonucleotide biosynthetic process; is a deoxyribonucleoside triphosphate biosynthetic process; is a purine deoxyribonucleoside triphosphate biosynthetic process; is a dATP metabolic process
Aspect: biological process
Evidence codes: IMP mutant phenotype

Genes annotated directly (1):
- Adk (adenosine kinase): acts upstream of or within, IMP (occurs in thymocyte) PMID:12163459
